Gene list: PMC5477485 F2
Species: Homo sapiens
Database: Enrichr library PFOCR Pathways 2023
Study: PMC5477485
Set type: genes read from a pathway figure of a published paper
Resource: https://pfocr.wikipathways.org/

Genes (10):
- AKT1 (AKT serine/threonine kinase 1)
- AKT2 (AKT serine/threonine kinase 2)
- AKT3 (AKT serine/threonine kinase 3)
- IGF1R (insulin like growth factor 1 receptor)
- IRS1 (insulin receptor substrate 1)
- IRS2 (insulin receptor substrate 2)
- IRS4 (insulin receptor substrate 4)
- IST1 (IST1 factor associated with ESCRT-III)
- PDK1 (pyruvate dehydrogenase kinase 1)
- SHC1 (SHC adaptor protein 1)
